Gene list: A498
Species: Homo sapiens
Database: Harmonizome dataset CCLE Cell Line Gene CNV Profiles
Set type: cell line
Association: gene-cell line associations by copy number variation of gene across cell lines
Measurement: copy number variation by microarray

High copy number (141):
ONECUT3 KIR2DL1 KIR3DL1 ZNF880 ZNF528 MSI2 EPN1 KIR2DL4 NLRP9 ZNF808 ZNF534 ZNF845 ZNF765 ZNF525 ZNF578 MEPE KMT2E RFLNB LIAT1 RPS26P11 NALF2 LINC01106 NAP1L6P PABPC1L2B PABPC1L2A
RTL5 RPS4X ERCC6L FLJ44635 PIN4 PJA1 NAP1L2 CDX4 PHKA1 CITED1 GCNA INGX OGT CXCR3 DLG3 GDPD2 NHSL2 PDZD11 KIF4A ARR3 RAB41 P2RY4 AWAT1 MAP2K4P1 FRMD8P1
LAS1L ZC3H12B HDAC8 RRN3 LINC00891 LOC100132741 TAF1 SNX12 CXorf65 GJB1 IL2RG ITGB1BP2 ZMYM3 NONO FOXO4 NLGN3 MED12 TEX11 MIR1468 MIR676 AWAT2 OTUD6A TSIX EDA2R ZBTB3
MIR3180-4 ASB12 AMER1 DGAT2L6 EFNB1 ZC4H2 HEPH CHIC1 MIR223 SLC7A3 MTMR8 ARHGEF9 EDA SPIN4 YIPF6 STARD8 VSIG4 VPS53 PEBP4 RHOBTB2 AR IGBP1 OPHN1 MSN LINC01278
PPP3CA IGLL3P CRYBB2P1 LRP5L ZNF728 PGRMC2 KLK6 KLK7 KLK5 KLK4 KLK9 KLK11 KLK10 KLK8 KLK12 CTU1 SIGLEC17P SIGLEC7 SIGLECL1 CD33 KLK14 KLK13 GOLGA2P9 ZNF99 FAM226B
FAM226A SIGLEC9 IGLON5 ZNF724 SIGLEC8 ZNF492 LIM2 NKG7 ETFB CLDND2 C19orf84 VSIG10L SIGLEC10 LOC100129083 ZNF91 CEACAM18

Low copy number (694):
MIR708, C18orf61, OR4L1, SUMF1, MIR5579, AGL, ADIPOR2, HIF1A, MIR5583-1, MIR5583-2, FOLH1B, PKIB, TXK, CWF19L2, TENM4, GPR34, AMY2A, GALNT15, SEC22B, NRXN3, GPR82, CIMAP1B, NKAIN2, CCND1, FGF19,
LTO1, DOCK3, ANKRD13D, SSH3, TBC1D10C, CLCF1, PPP1CA, RAD9A, ALDH3B2, TBX10, GSTP1, ACY3, DOC2GP, NDUFV1, NUDT8, CABP2, CARNS1, CORO1B, PTPRCAP, RPS6KB2, CDK2AP2, CABP4, TMEM134, GPR152, MYEOV,
FGF4, SART1, TSGA10IP, TMEM236, MRGPRF, MIR511, KDM2A, GRK2, POLD4, PC, C11orf86, LRFN4, RCE1, TOP6BL, MRGPRD, AIP, PITPNM1, GAL3ST3, BANF1, SF3B2, EIF1AD, CST6, CATSPER1, FGF3, KAT5,
RNASEH2C, AP5B1, C11orf68, DRAP1, C11orf24, MIR924HG, PDE4DIP, CASK, GRM5, PEX5L, MRC1, GPHN, RHOD, SPTBN2, RBM4B, RBM4, RBM14-RBM4, CD248, ZDHHC24, CCS, SLC29A2, CCDC87, RIN1, B3GNT1, BRMS1,
RBM14, ACTN3, RAB1B, KLC2, PACS1, TMEM151A, YIF1A, CNIH2, FOSL1, FIBP, CCDC85B, CTSW, SNX32, SYT12, IGHMBP2, COMMD10, NDUFS8, MIR4691, ALDH3B1, TCIRG1, MRPL11, NPAS4, PELI3, BBS1, KCNK7,
MUS81, MRPL21, TPCN2, KMT5B, FADD, PPFIA1, CTTN, MIR548K, LOC100130987, CHKA, DPP3, CTSF, CFL1, EHBP1L1, ZNRD2-DT, FAM89B, SCYL1, ZNRD2, TESMIN, GAL, LRP5, ARHGAP22, DDT, ANO1, MAP3K11,
SIPA1, MIR4690, MIR4489, RELA, MALAT1, LTBP3, CDC42EP2, NEAT1, MIR612, OVOL1, PLAAT5, SCGB1A1, AHNAK, HNRNPUL2-BSCL2, TTC9C, HNRNPUL2, GNG3, FTH1, LRRN4CL, BSCL2, CSKMT, ROM1, TUT1, UQCC3, UBXN1,
EEF1G, C11ORF48, SNORA57, B3GAT3, INTS5, GANAB, SCGB1D1, SCGB2A1, SCGB1D2, PFN1P2, LOC653513, NBPF9, UNC93B1, TAF6L, TMEM179B, TMEM223, POLR2G, PPP6R3, SLC14A2, POLA2, PCNX3, EFEMP2, SNORD30, SNORD31, SLC3A2,
SNORD29, SNHG1, SNORD28, SNORD22, SNORD25, SNORD26, SNORD27, SLC22A6, CHRM1, NAALADL1, SAC3D1, ARL2, SNX15, BATF2, GPHA2, MAJIN, ARL2-SNX15, VPS51, ZNHIT2, TM7SF2, CDCA5, ZFPL1, SLC22A9, SLC22A10, FEN1,
MIR611, TMEM258, FADS1, RAB3IL1, MIR1908, FADS2, BEST1, SCGB1D4, ASRGL1, OR4C46, OR4A5, ADAMTS14, HCRTR2, GFRAL, SLC22A25, FRMD8, WDR74, STX5, NXF1, CPT1A, NFKBIE, MIR4647, HSP90AB1, TMEM151B, SLC35B2,
SLC29A1, MRPL49, CATSPERH, CDC42BPG, FAU, PPP2R5B, SYVN1, EHD1, SLC22A20P, PLAAT4, LGALS12, PLAAT2, ZFTA, SPINDOC, RTN3, DDTL, FADS3, MTA2, EML3, PRR5-ARHGAP8, MYRF, MYRF-AS1, SPATS1, MIR4642, FGF7P3,
DAGLA, TMEM216, DDB1, CYB561A3, VWCE, TMEM138, TKFC, LRRC10B, MIR4488, SYT7, CPSF7, DPF2, SLC25A45, TIGD3, FBXO9, DRC5, SLC22A8, TRIM51G, TRIM49B, MEN1, MAP4K2, SLC22A11, RASGRP2, SLC22A12, NRXN2,
ATL3, MARK2, RCOR2, ACOT1, MRPL14, TMEM63B, CAPN11, GSTA3, CAPN1, SHANK2-AS1, CDC5L, MS4A13, MS4A15, MS4A8, MS4A10, PTGDR2, CCDC86, ZP1, PRPF19, TMEM132A, TMEM109, SLC15A3, SACK1B, RPLP0P2, SAXO4,
MIR3664, CRISP3, CRISP2, PGK2, C6orf141, GLYATL3, RHAG, NEGR1, GSTA4, CILK1, GCM1, AARS2, MS4A5, MS4A7, MS4A6E, MIR192, MIR194-2, SF1, PYGM, RPS6KA4, MIR1237, BAD, GPR137, CCDC88B, CATSPERZ,
ESRRA, PPP1R14B, KCNK4, PRDX5, TRMT112, GSTT2B, FAM86C1P, OR4C12, OR4C13, INCENP, GSTA5, GUSBP4, BAG2, RAB23, LINC03040, LINC00301, FOLH1, CD5, MIR5685, IL17F, RPS16P5, MIR133B, MIR206, IL17A, FAM86C2P,
MCM3, EFHC1, PAQR8, ELOVL5, LOC730101, GSTA7P, MMUT, CRISP1, CENPQ, ENPP4, ENPP5, MS4A12, MS4A14, COL21A1, TRIM64C, SLC22A24, TDRD6, PLA2G7, ANKRD66, SLC25A27, DEFB112, DEFB113, DEFB110, NAA40, DEFB114,
DEFB133, COX8A, GUCA1B, MRPS10, PLCB3, FKBP2, KLHL31, OR4A16, TRIM51HP, OR4A15, VEGFA, GTPBP2, MAD2L1BP, RSPH9, MRPS18A, TFAP2D, BEND6, OR5AK2, OR5AK4P, BMP5, CD6, DHCR7, FLJ42102, LOC646813, SDHAF2,
ADGRF5, MS4A6A, ATG2A, MRPL16, FLRT1, OOSP2, MS4A3, GUCA1A, NUDT22, TRPT1, DNAJC4, VEGFB, PGC, FRS3, PRICKLE4, TOMM6, MEP1A, SCGB2A2, LRRC1, DLK2, LRRC73, TJAP1, POLR1C, YIPF3, XPO5,
POLH, LOC100129216, TFAP2B, MIR4641, OR5M1, OR9G4, OR5AR1, OR5AP2, OR9G1, OR9G9, TFEB, KRTAP5-7, NADSYN1, DNPH1, KRTAP5-11, ZNF318, TTBK1, KRTAP5-10, SLC22A7, KRTAP5-9, KRTAP5-8, CRIP3, OR8H2, OR8I2, VPS37C,
OR4C16, KIAA1586, ZNF451, OR5D16, TRIM51, OR7E5P, OR10AG1, OR5F1, ADGRF1, OR5AS1, TRAM2, TBCC, ATP6V0CP3, RPL7L1, PEX39, BICRAL, MS4A4A, TINAG, ADGRF4, OPN5, ADGRF2P, OR10V1, MS4A2, CYP39A1, CBLIF,
MED20, BYSL, MIR586, SPDYC, TAF8, OR5D18, OR5L2, TREML5P, TREML1, TREML4, TREM1, TREM2, NCR2, TREML3P, OARD1, TSPO2, APOBEC2, OR8H3, OR5J2, OR8K5, OR8J3, FOXP4, LINC01512, APLNR, LRRC55,
FERMT3, OR5M10, SRF, PTK7, MIR3162, OSBP, OR4D9, OR5AN1, OR4D11, CUL9, OR4C15, PGA5, OR5W2, OR5I1, UBR2, PRPH2, RUNX2, TMEM14A, OR10V2P, PLAAT3, RRP36, PTCRA, KLC4, GNMT, PPP2R5D,
PEX6, CNPY3, MEA1, CUL7, KLHDC3, MRPL2, TCN1, USP49, OR5M11, MIR3165, FOLR3, LAMTOR1, RNF121, LOC100133315, IL18BP, TNFRSF21, OR5D13, OR5D14, OR5L1, NFYA, UNC5CL, OR5T2, PRG3, PRG2, OR5A2,
OR5A1, TDRG1, P2RX3, SSRP1, CNOT12, TRERF1, MACROD1, GPC6, TREML2, STIP1, FAM111A, DTX4, MPEG1, PATL1, OR4D10, ABCC10, STX3, C6orf132, OR5T3, PTCHD4, FOLR2, FOLR1, INPPL1, PHOX2A, OR5M8,
OR5M3, OR5M9, OR8U3, OR8U1, OR8J1, MIR139, SLC43A3, SLC43A1, TIMM10, LINC00951, MLIP-IT1, GLYATL1, FAM111B, MOCS1, PKHD1, OR8K1, OR5T1, OR8K3, OR8H1, HMGCLL1, POTEM, ANAPC15, LRTOMT, NUMA1, TMX2,
SELENOH, BTBD18, RTN4RL2, SERPING1, MIR130A, CLP1, SMTNL1, YPEL4, UBE2L6, ARAP1, MIR4692, STARD10, PDE2A, OR4D6, GSTA1, DST, CCND3, CLPB, OTUB1, KCNK16, ADCY10P1, ZDHHC5, MED19, ATG16L2, KCNK17,
CTNND1, RIMS1, HLA-DRB1, MS4A1, RCAN2, GLYAT, GLYATL2, TMX2-CTNND1, OR11H12, RELT, MCC, LOC441601, P2RY6, DEFB108B, LIPT2, MIR4696, KCNK5, SAYSD1, GSTA2, KIF6, MRPL48, COA4, DNAJB13, UCP3, UCP2,
ZFP91, ZFP91-CNTF, CNTF, OR9Q2, OR10W1, OR9I1, OR6Q1, LOC642426, ARHGEF17, P2RY2, FAM168A, SNORD15A, KLHL35, SNORD15B, RPS3, MIR326, TPBGL, POLD3, KCNE3
